Organism: Mus musculus
Source: miEAA, NPInter mature

microRNAs (5):
- mmu-miR-709
- mmu-miR-1953
- mmu-miR-759
- mmu-miR-871-5p
- mmu-miR-708-3p

microRNA set: Skp1a
